# response to lipid hydroperoxide

Organism: Gallus gallus
Source: Gene Ontology annotations
Aspect: biological process
Evidence codes: IEA electronic annotation

Any process that results in a change in state or activity of a cell or an organism (in terms of movement, secretion, enzyme production, gene expression, etc.) as a result of a lipid hydroperoxide stimulus. Lipid hydroperoxide is the highly reactive primary oxygenated products of polyunsaturated fatty acids.

Genes annotated directly (1):
- APOA4 (apolipoprotein A4): involved in, IEA

Further genes annotated to more specific terms (1):
- MGST1 (microsomal glutathione S-transferase 1)

Identifier: GO:0006982
Synonyms: response to LHPO
Parent terms: is a response to hydroperoxide; is a response to lipid
Child terms with annotated genes: cellular response to lipid hydroperoxide (1)
